Organism: Gallus gallus
Source: Gene Ontology annotations
Aspect: biological process
Evidence codes: IEA electronic annotation

Genes annotated directly (2):
- ANXA1 (annexin A1): involved in, IEA
- XKR8 (XK related 8): involved in, IEA

GO term: neutrophil clearance
The selective elimination of senescent neutrophils from the body by autoregulatory mechanisms.
Identifier: GO:0097350
Parent terms: is a apoptotic cell clearance; part of neutrophil homeostasis
